SLC22A6
Homo sapiens, miEAA, miRTarBase mature

microRNAs (33):
hsa-miR-6749-3p, hsa-miR-6881-3p, hsa-miR-6759-5p, hsa-miR-7111-3p, hsa-miR-2909, hsa-miR-211-5p, hsa-miR-6793-5p, hsa-miR-6832-3p, hsa-miR-5193, hsa-miR-8065, hsa-miR-670-3p, hsa-miR-4691-5p, hsa-miR-6792-3p, hsa-miR-4667-3p, hsa-miR-1238-3p, hsa-miR-204-5p, hsa-miR-6818-5p, hsa-miR-6780a-3p, hsa-miR-644a, hsa-miR-581, hsa-miR-660-3p, hsa-miR-1470, hsa-miR-6734-3p, hsa-miR-877-3p, hsa-miR-4287,
hsa-miR-1236-3p, hsa-miR-4685-3p, hsa-miR-296-3p, hsa-miR-3911, hsa-miR-659-5p, hsa-miR-6748-5p, hsa-miR-147a, hsa-miR-642a-5p
